Organism: Homo sapiens
Source: Harmonizome dataset InterPro Predicted Protein Domain Annotations
Set type: protein domain
Association: protein-protein domain associations by sequence similarity to domain signatures
Measurement: association by computational motif search

Genes (38):
HCN3 KCNH3 POPDC3 POPDC1 RAPGEF4 KCNH4 SLC9C1 CNGA1 CNBD2 PRKAR1B CNBD1 KCNH2 PNPLA7 CNNM4 PRKAR1A RAPGEF2 SLC9C2 KCNH7 POPDC2 CNGB1 PRKG2 HCN4 PRKAR2B PRKAR2A KCNH1
KCNH6 PNPLA6 HCN1 RAPGEF3 CNGB3 CNGA3 CNGA2 HCN2 KCNH8 RAPGEF6 PRKG1 CNGA4 KCNH5

Gene list: Cyclic nucleotide-binding-like
Link: https://www.ebi.ac.uk/interpro/entry/IPR018490
